# Inh L1-6 VIP SLC7A6OS - Brain

Organism: Homo sapiens
Source: Enrichr library HuBMAP ASCTplusB augmented 2022
Set type: marker genes of a cell type
Resource: https://hubmapconsortium.github.io/ccf-asct-reporter/

Genes (102):
- YBX1 (Y-box binding protein 1)
- YKT6 (YKT6 vesicular SNARE protein)
- NLGN4X (neuroligin 4 X-linked)
- DCLK1 (doublecortin like kinase 1)
- SLC71A2 (solute carrier family 71 member 2)
- PUDP (pseudouridine 5'-phosphatase)
- DDX3X (DEAD-box helicase 3 X-linked)
- PRRC1 (proline rich coiled-coil 1)
- YTHDF3 (YTH N6-methyladenosine RNA binding protein F3)
- DHX40 (DEAH-box helicase 40)
- EIF4G2 (eukaryotic translation initiation factor 4 gamma 2)
- ILF2 (interleukin enhancer binding factor 2)
- MAPKAP1 (MAPK associated protein 1)
- TGFBR1 (transforming growth factor beta receptor 1)
- CCT6A (chaperonin containing TCP1 subunit 6A)
- PDCL (phosducin like)
- CCT2 (chaperonin containing TCP1 subunit 2)
- CCT5 (chaperonin containing TCP1 subunit 5)
- INTS9 (integrator complex subunit 9)
- ASF1A (anti-silencing function 1A histone chaperone)
- PGD (phosphogluconate dehydrogenase)
- TCEA1 (transcription elongation factor A1)
- PSMB7 (proteasome 20S subunit beta 7)
- RAD23B (RAD23 nucleotide excision repair protein B)
- MRPL13 (mitochondrial ribosomal protein L13)
- ERLIN2 (ER lipid raft associated 2)
- SET (SET nuclear proto-oncogene)
- NRCAM (neuronal cell adhesion molecule)
- CDC23 (cell division cycle 23)
- FAF2 (Fas associated factor family member 2)
- ARF4 (ARF GTPase 4)
- MAP2 (microtubule associated protein 2)
- KDELR2 (KDEL endoplasmic reticulum protein retention receptor 2)
- SEPHS1 (selenophosphate synthetase 1)
- ZBTB2 (zinc finger and BTB domain containing 2)
- FAM131B (family with sequence similarity 131 member B)
- PRDX4 (peroxiredoxin 4)
- SURF4 (surfeit 4)
- IDH1 (isocitrate dehydrogenase (NADP(+)) 1)
- MED14 (mediator complex subunit 14)
- RPN1 (ribophorin I)
- RAB9A (RAB9A, member RAS oncogene family)
- PRPF4 (pre-mRNA splicing tri-snRNP complex factor PRPF4)
- DOLK (dolichol kinase)
- RAD21 (RAD21 cohesin complex component)
- RPN2 (ribophorin II)
- EIF3E (eukaryotic translation initiation factor 3 subunit E)
- NONO (non-POU domain containing octamer binding)
- UBE2H (ubiquitin conjugating enzyme E2 H)
- HNRNPA1 (heterogeneous nuclear ribonucleoprotein A1)
- GPR107 (G protein-coupled receptor 107)
- CORO1C (coronin 1C)
- PAK2 (p21 (RAC1) activated kinase 2)
- FDFT1 (farnesyl-diphosphate farnesyltransferase 1)
- KARS1 (lysyl-tRNA synthetase 1)
- VCP (valosin containing protein)
- PGRMC1 (progesterone receptor membrane component 1)
- CNR1 (cannabinoid receptor 1)
- UBE2R2 (ubiquitin conjugating enzyme E2 R2)
- ISOC1 (isochorismatase domain containing 1)
- COPB1 (coat protein complex I subunit beta 1)
- UBE2A (ubiquitin conjugating enzyme E2 A)
- ODC1 (ornithine decarboxylase 1)
- PPP1R8 (protein phosphatase 1 regulatory subunit 8)
- TNPO3 (transportin 3)
- AP3M1 (adaptor related protein complex 3 subunit mu 1)
- BOD1 (biorientation of chromosomes in cell division 1)
- PRPS1 (phosphoribosyl pyrophosphate synthetase 1)
- PDIA4 (protein disulfide isomerase family A member 4)
- EEF1A1 (eukaryotic translation elongation factor 1 alpha 1)
- EIF3H (eukaryotic translation initiation factor 3 subunit H)
- SQLE (squalene epoxidase)
- SRSF3 (serine and arginine rich splicing factor 3)
- DCAF12 (DDB1 and CUL4 associated factor 12)
- EEF1G (eukaryotic translation elongation factor 1 gamma)
- SIGMAR1 (sigma receptor chaperone 1)
- CCNG1 (cyclin G1)
- RNF139 (ring finger protein 139)
- ZFAND6 (zinc finger AN1-type containing 6)
- USP39 (ubiquitin specific peptidase 39)
- EIF2S3 (eukaryotic translation initiation factor 2 subunit gamma)
- UXT (ubiquitously expressed prefoldin like chaperone)
- ADH5 (alcohol dehydrogenase 5 (class III), chi polypeptide)
- STARD3NL (STARD3 N-terminal like)
- FUBP3 (far upstream element binding protein 3)
- AGPAT5 (1-acylglycerol-3-phosphate O-acyltransferase 5)
- ZMYM3 (zinc finger MYM-type containing 3)
- PBX3 (PBX homeobox 3)
- FTSJ1 (FtsJ RNA 2'-O-methyltransferase 1)
- ZBTB5 (zinc finger and BTB domain containing 5)
- KHDRBS1 (KH RNA binding domain containing, signal transduction associated 1)
- MAGED2 (MAGE family member D2)
- ATP11C (ATPase phospholipid transporting 11C (ATP11C blood group))
- PLGRKT (plasminogen receptor with a C-terminal lysine)
- GDI2 (GDP dissociation inhibitor 2)
- INTS12 (integrator complex subunit 12)
- UBE2J1 (ubiquitin conjugating enzyme E2 J1)
- GLA (galactosidase alpha)
- HDAC3 (histone deacetylase 3)
- DHX9 (DExH-box helicase 9)
- MCMBP (minichromosome maintenance complex binding protein)
- IFT52 (intraflagellar transport 52)
